GO term: recombination hotspot binding
Species: Caenorhabditis elegans
Database: Gene Ontology annotations
Description: Binding to a genomic region which promotes recombination.
Identifier: GO:0010844
Synonyms: DNA binding, recombination hotspot
Parent terms: is a DNA binding
Aspect: molecular function
Evidence codes: NAS non-traceable author statement

Complexes and other annotated entities (2):
- ZHP-1-ZHP-2 complex: enables, NAS PMID:29521627
- ZHP-3-ZHP-4 meiotic pro-crossover complex: enables, NAS PMID:29521627
